# WAY-311515

Organism: Homo sapiens
Source: Probes & Drugs

Targets (4):
- NPSR1 (neuropeptide S receptor 1): biochemical pActivity 4.9
- AMPC: biochemical pActivity 4.0
- HPGD (15-hydroxyprostaglandin dehydrogenase): biochemical pActivity 4.9
- ALDH1A1 (aldehyde dehydrogenase 1 family member A1): biochemical pActivity 4.4
